# T98G CENTRAL NERVOUS SYSTEM

Organism: Homo sapiens
Source: Enrichr library Cancer Cell Line Encyclopedia
Set type: genes highly expressed in a cancer cell line relative to other lines
Resource: https://portals.broadinstitute.org/ccle/home

Genes (69):
- PDGFRB (platelet derived growth factor receptor beta)
- PI15 (peptidase inhibitor 15)
- ACVRL1 (activin A receptor like type 1)
- RARB (retinoic acid receptor beta)
- RNF175 (ring finger protein 175)
- FOXF1 (forkhead box F1)
- VCAM1 (vascular cell adhesion molecule 1)
- GLDN (gliomedin)
- POM121L9P (POM121 transmembrane nucleoporin like 9, pseudogene)
- PTGFR (prostaglandin F receptor)
- TMEM52B (transmembrane protein 52B)
- LOC400550
- OLFML2B (olfactomedin like 2B)
- IGFBP5 (insulin like growth factor binding protein 5)
- LOC100292680
- GABRA2 (gamma-aminobutyric acid type A receptor subunit alpha2)
- ITGA8 (integrin subunit alpha 8)
- PDGFD (platelet derived growth factor D)
- SOST (sclerostin)
- PCDH18 (protocadherin 18)
- CSF1 (colony stimulating factor 1)
- ZC3H7B (zinc finger CCCH-type containing 7B)
- PDE5A (phosphodiesterase 5A)
- KLRF1 (killer cell lectin like receptor F1)
- SOBP (sine oculis binding protein homolog)
- CXCL12 (C-X-C motif chemokine ligand 12)
- SUSD2 (sushi domain containing 2)
- CDH6 (cadherin 6)
- SNX18 (sorting nexin 18)
- FKBP7 (FKBP prolyl isomerase 7)
- PAMR1 (peptidase domain containing associated with muscle regeneration 1)
- HHIPL2 (HHIP like 2)
- LINC00475 (long independently transcribed non-coding RNA 475)
- KIF26B (kinesin family member 26B)
- ACE (angiotensin I converting enzyme)
- SYNDIG1 (synapse differentiation inducing 1)
- CCN4 (cellular communication network factor 4)
- TMEM130 (transmembrane protein 130)
- ARHGAP28 (Rho GTPase activating protein 28)
- MPPED2 (metallophosphoesterase domain containing 2)
- ARMC9 (armadillo repeat containing 9)
- PKD1L1-AS1 (PKD1L1 antisense RNA 1)
- CYTL1 (cytokine like 1)
- TBXAS1 (thromboxane A synthase 1)
- RASL11A (RAS like family 11 member A)
- VIT (vitrin)
- WFDC21P (WAP four-disulfide core domain 21, pseudogene)
- IRX1 (iroquois homeobox 1)
- PACRG (parkin coregulated)
- ASB5 (ankyrin repeat and SOCS box containing 5)
- F2RL2 (coagulation factor II thrombin receptor like 2)
- DIO2 (iodothyronine deiodinase 2)
- SLC47A2 (solute carrier family 47 member 2)
- NYAP2 (neuronal tyrosine-phosphorylated phosphoinositide-3-kinase adaptor 2)
- KCNE4 (potassium voltage-gated channel subfamily E regulatory subunit 4)
- IFITM10 (interferon induced transmembrane protein 10)
- APOBEC3F (apolipoprotein B mRNA editing enzyme catalytic subunit 3F)
- GGT5 (gamma-glutamyltransferase 5)
- NFE2L2 (NFE2 like bZIP transcription factor 2)
- CLSTN2 (calsyntenin 2)
- CCL8 (C-C motif chemokine ligand 8)
- PLPP1 (phospholipid phosphatase 1)
- PSG4 (pregnancy specific beta-1-glycoprotein 4)
- TMEM132B (transmembrane protein 132B)
- COLEC12 (collectin subfamily member 12)
- NPAS3 (neuronal PAS domain protein 3)
- FAM43B (family with sequence similarity 43 member B)
- SCN4B (sodium voltage-gated channel beta subunit 4)
- LOC100506797
